Organism: Homo sapiens
Source: Enrichr library ChEA 2022
Set type: target genes near binding peaks of a transcription factor in ChIP experiments
Resource: https://maayanlab.cloud/chea3/

Genes (545):
A2ML1, AATF, ABHD5, ACAN, ACSM3, ACTBL2, ACVR2A, ADH6, ADRB2, AEBP2, AFAP1L1, AFG2A, AFTPH, AGAP1, AGAP4, AGBL1, AIMP1, AKAP10, ANKRD17, ANKRD18A, ANKRD33B, ANP32D, ANXA10, AP3M2, APBB2,
APOL2, APOL5, ARFGAP2, ARHGAP26, ARHGEF3, ASAP1, ASB5, ASCC3, ASGR1, ASXL2, ASZ1, ATAD2B, ATF3, ATG16L2, AUH, B3GAT2, B3GNT7, B4GALNT1, BANP, BBS4, BBS9, BCKDHB, BHLHE23, BICD1, BIN1,
C1QTNF7, CA9, CAB39L, CACNA1I, CACNA2D4, CACNG1, CALM1, CALM3, CALR3, CAMK2D, CAND1, CAPN1, CARD9, CASP14, CBL, CBLN2, CBR4, CBX8, CCL4, CCND2, CCNG1, CD180, CD276, CD83, CD9,
CDC25A, CDC42EP3, CDC50A, CDC5L, CDCA8, CDH11, CDH9, CDK5R2, CDRT15, CHST12, CHST3, CLCNKA, CLDN23, CLDN7, CLEC4M, CMKLR1, COG6, COMMD5, CPEB2, CPNE5, CREB3, CRH, CRK, CRMP1, CRTC1,
CRTC3, CRYL1, CWF19L1, CXCL13, CXCR4, CYTH2, DAO, DCAF12, DCAF5, DCN, DCUN1D4, DDRGK1, DEAF1, DEFB115, DEGS1, DENND5B, DEPDC1, DEPDC7, DGKG, DGKZ, DNAJA1, DNAJB2, DPRX, DRAM2, DSCAML1,
DUSP26, DYNLRB2, DYSF, EDA2R, EDEM1, EGFLAM, EGLN2, EIF4EBP3, ENPP7, EPAS1, EPHB2, EPPK1, EPX, ESRRG, ETV4, EXOC6B, FAM3D, FAS, FAT1, FAT4, FBXW4, FBXW7, FCHO1, FCHO2, FER,
FGF9, FKBP1A, FNBP1, FOXB1, FOXI2, FRMD3, FRMPD2, FSCN1, FUS, FUT8, GADD45B, GAPT, GBE1, GBP5, GDNF, GJA3, GLIPR2, GMIP, GML, GNB2, GNL2, GNRH2, GPC4, GPC6, GPR149,
GPR157, GPR162, GPR19, GPR6, GRK6, GTSF1L, HAO1, HDAC11, HDAC9, HDGFL1, HEATR5A, HGF, HGFAC, HHAT, HHLA1, HIP1R, HIPK2, HLF, HMCN1, HNF1B, HNRNPA3, HOMEZ, HOXA1, HPSE, HSBP1,
HSD17B3, HSF2BP, HSP90AA1, HTR2A, HTR2C, IGFN1, IL17RC, IL33, IL6R, INPP4A, INTU, ISYNA1, JAG1, JPH2, JUND, KCNH5, KCNIP2, KCNJ12, KCNJ2, KCNJ6, KCNK18, KCNMA1, KCNT1, KCNT2, KDM2B,
KDM6A, KIAA1549, KIAA1614, KIAA1958, KIF2A, KIF2B, KIFAP3, KITLG, KLF11, KLF12, KLF5, KLHL38, KLK1, KRR1, KRT32, LAMA3, LAMB3, LBX1, LCN9, LFNG, LHCGR, LHX1, LINGO1, LMNB1, LPAR1,
LPP, LRRC3, LRRC46, LRRC47, LYZL6, LZTS1, MAD1L1, MAF, MAN1C1, MAP1B, MAP4K2, MAP4K5, MAPRE3, MARCO, MAT2B, MATN1, MBL2, MCF2L, MCHR2, MCPH1, MCRS1, MDFIC, MED1, MED16, MED17,
MEIS2, MET, METTL14, MGAT4C, MINPP1, MLLT10, MLXIP, MME, MMRN1, MRM1, MRPL37, MTA3, MTHFD1L, MTHFS, MTPAP, MYEOV, MYO16, NANP, NCOA6, NDUFS4, NEDD1, NEDD4L, NEGR1, NEK7, NELL2,
NEURL1B, NHS, NIPAL4, NKPD1, NKX2-6, NNT, NOVA2, NPAS3, NPEPPS, NPTX2, NR4A2, NR5A2, NRG1, NT5C1A, NUB1, OAT, OLFM1, OMA1, OPLAH, OR2K2, OR6B3, OR6C75, OR6C76, OSBPL3, OSM,
OSTC, OXA1L, P2RY14, PADI4, PAK1, PALMD, PAPSS1, PARM1, PARP16, PCBD1, PCBD2, PCDH7, PCMTD1, PDE4C, PDGFA, PDGFC, PDP1, PDSS2, PGD, PGLYRP3, PHACTR4, PHF14, PHF3, PHYHIPL, PITPNA,
PKN2, PKP4, PLD5, PLEKHM2, PLEKHO2, PLXNB1, POLE2, POU3F3, PPIE, PPM1E, PPM1H, PPP1CB, PPP1R7, PPP2R3A, PPP4R1, PRDM1, PREX1, PRKCE, PRKD1, PRPF18, PSD2, PSMB2, PTPN12, PTPN13, PTPN21,
PTPRM, PXDN, PYDC2, QPCT, R3HCC1, RAB17, RALGPS2, RANBP3L, RAP2A, RAPGEF4, RASA1, RBM14, RCN1, RDH14, RELA, RFPL1, RGS18, RHO, RILPL1, RNF6, RNF8, ROR2, RORA, RP2, RPAP3,
RPL31, RPS29, RRAGD, RRBP1, RRM2B, RSPH1, RTP1, RUNX3, RYBP, SALL1, SAMD12, SBF2, SCAMP1, SCIN, SCMH1, SCN4B, SDC3, SEC61B, SERBP1, SETBP1, SH3GL3, SHROOM3, SIAH1, SKAP1, SLC12A2,
SLC17A8, SLC1A4, SLC22A17, SLC24A4, SLC25A22, SLC26A9, SLC2A1, SLC35F3, SLC37A2, SLC38A1, SLC47A2, SLC4A4, SLC4A5, SLC9A3, SLCO2A1, SLFN12L, SMOC1, SMURF2, SNAPC4, SOX9, SPATS2L, SRD5A1, SRRM4, ST7L, STARD4,
STAU2, STK17A, STX6, STXBP5, SYNE1, SYVN1, TAB2, TAF1C, TAPBP, TBC1D4, TBCA, TBX2, TCF15, TEX101, TEX13B, TFRC, TGFA, THBS2, THY1, TJP2, TK2, TKT, TLE1, TMCO5A, TMEM202,
TMEM209, TMEM47, TMEM53, TMEM72, TMTC3, TNFRSF10A, TNFRSF10B, TNFRSF10C, TNFRSF10D, TNFSF8, TNFSF9, TNRC18, TOM1L1, TOMM7, TRA2B, TRAF3IP2, TRANK1, TRIM21, TRPC1, TRPC6, TSPAN14, TSPAN15, TTC14, TTC28, TTLL1,
TUBE1, TUSC3, TWSG1, TYMS, UACA, UBAC1, UBE2K, UBE2V2, UBP1, UBR3, UROD, USP36, USP4, USP6, UXT, VANGL1, VEZF1, VOPP1, VPREB1, VPS4A, WDR47, WEE1, WSB1, XKR3, XPC,
XRCC2, YRDC, ZBTB8B, ZC3HC1, ZDHHC17, ZFHX3, ZKSCAN1, ZKSCAN2, ZMYM2, ZNF281, ZNF462, ZNF480, ZNF573, ZNF613, ZNF629, ZNF655, ZNF688, ZNF717, ZNRF3, ZSWIM5

Gene list: P53 22127205 ChIP-Seq FIBROBLAST Human
Study: PMID:22127205
